Thrombocytopenia 2
Homo sapiens, Enrichr library Rare Diseases GeneRIF ARCHS4 Predictions

Set type: genes associated with a disease
Resource: https://www.ncbi.nlm.nih.gov/gene/about-generif

Genes (200):
TRIM25, SH3BP1, PBX2, TNFRSF1A, ADAM8, CHST15, ACTN1, PARP10, PACSIN2, SPI1, PSD4, SELPLG, CXCR1, MGAT1, THEMIS2, HCK, SLC12A9, GRK2, SBNO2, PPP1R9B, CHPF2, ABCA7, ATG16L2, TGFB1, ARHGEF1,
TNRC18, TEP1, HDAC7, WDR81, GAK, LRCH4, DOCK2, LASP1, ZYX, ZSWIM8, DIAPH1, R3HDM4, DOK3, DNM2, WIPF1, ANXA11, LILRB3, MOGS, FLNA, DYSF, MSN, ARRB2, PTPN6, CEACAM3, SUPT6H,
AP5B1, WDTC1, FGD3, SUN2, DPEP2, PRMT2IP, NADK, CORO1A, DOCK8, PIEZO1, MYO9B, WDR1, MARK2, ARHGAP45, SIPA1, EHBP1L1, ARAP1, EFHD2, COTL1, MLLT6, RARA, TNFRSF10C, MAP3K3, NCF1, SRRM2,
CCDC88B, CDC42SE1, PACS1, MAPKAPK2, SHKBP1, GNAI2, BCL9L, ZNF865, ABTB1, IGF2R, PREX1, PLXNB2, FRAT1, DENND3, ARHGAP30, CTDSP1, RNF166, ARHGAP27, LRRC25, CSF2RB, TYK2, TRAPPC10, MCL1, ZDHHC18, FURIN,
ARHGEF2, PLEKHG3, PIK3CD, ACIN1, RPS6KA1, ARHGEF18, ITGAX, SECTM1, GMIP, HCLS1, FPR1, STK40, MYO1F, APOBR, CNN2, TMEM63A, HLA-C, NBEAL2, TTC7A, DENND4B, SMAP2, RGS14, HLA-B, NCF2, AHNAK,
TMEM127, UPF1, FGR, FAM157A, SEC16A, ELF4, AKNA, TGOLN2, STXBP2, MOB3A, XPO6, PHRF1, EML3, NFAM1, ZDHHC5, MBOAT7, OGFR, KHNYN, IL4R, TLN1, CSNK1G2, ADCY7, RXRA, ISY1-RAB43, CYTH1,
ICAM3, EVI2B, PXN, ARHGAP4, CIC, IL17RA, PNPLA6, TBC1D2B, FBRS, LFNG, ATP2A3, PPP6R1, ABCC1, NLRC5, UNC13D, NCF1B, KDM2A, PRKCD, RIN3, HLA-A, FLII, LIMK2, LRP10, HLA-E, PLCB2,
STAT6, CFP, PPP1R18, VASP, FMNL1, KLF13, AKT1, SLC38A10, GRK6, GPSM3, VSIR, CSK, ARHGAP9, MMP25, SAP25, TCIRG1, STAT5B, ADGRE5, TRAPPC14, SEPTIN9, ALOX5, RPS6KA4, C11orf21, ANAPC2, TFE3
